ICD10:K03
Homo sapiens, DISEASES (Jensen lab), knowledge channel; confidence from 1 to 5

Genes annotated directly: confidence 5, MedlinePlus | confidence 4, UniProtKB-KW (18):
LAMB3 DLX3 SACK1H SLC24A4 AMBN GPR68 KLK4 MMP20 ODAPH ENAM RELT ITGB6 SP6 AMTN WDR72 AMELX FAM20A ACP4

Genes annotated directly: confidence 4, UniProtKB-KW (7):
ROGDI, LTBP3, PEX6, PEX1, SLC10A7, SLC13A5, CNNM4

Genes annotated directly: confidence 5, MedlinePlus (6):
LAMC2, COL7A1, COL17A1, LAMA3, ARHGAP6, KLF14
